# ribosomal large subunit assembly

Organism: Escherichia coli K-12
Source: Gene Ontology annotations
Aspect: biological process
Evidence codes: IBA biological aspect of ancestor; IDA direct assay; IEA electronic annotation; IGI genetic interaction; IMP mutant phenotype

The aggregation, arrangement and bonding together of constituent RNAs and proteins to form the large ribosomal subunit.

Genes annotated directly (29):
- rplP (50S ribosomal subunit protein L16): involved in, IDA PMID:3297162
- rplY (50S ribosomal subunit protein L25): involved in, IDA PMID:3297162
- rplX (50S ribosomal subunit protein L24): acts upstream of or within, IDA PMID:357435 | involved in, IDA PMID:3297162
- rluD (23S rRNA pseudouridine(1911/1915/1917) synthase): involved in, IMP PMID:15928344
- rplE (50S ribosomal subunit protein L5): acts upstream of or within, IMP PMID:22821559
- obgE (GTPase ObgE): involved in, IDA PMID:33639093
- rplS (50S ribosomal subunit protein L19): involved in, IDA PMID:3297162
- rplQ (50S ribosomal subunit protein L17): involved in, IDA PMID:3297162
- rpmA (50S ribosomal subunit protein L27): involved in, IGI with UniProtKB:O67650 PMID:11673426; IDA PMID:3297162
- rpmB (50S ribosomal subunit protein L28): acts upstream of or within, IMP PMID:9044258 | involved in, IDA PMID:3297162
- dbpA (ATP-dependent RNA helicase DbpA): involved in, IMP PMID:19734347; IEA
- yhbY (ribosome assembly factor YhbY): acts upstream of or within, IMP PMID:27732863 | involved in, IBA
- rsfS (ribosomal silencing factor RsfS): involved in, IBA
- rplT (50S ribosomal subunit protein L20): acts upstream of or within, IMP PMID:15840820; IDA PMID:7021848 | involved in, IEA
- deaD (ATP-dependent RNA helicase DeaD): acts upstream of or within, IMP PMID:15148362 | involved in, IEA
- rpmG (50S ribosomal subunit protein L33): involved in, IDA PMID:3297162
- rpmD (50S ribosomal subunit protein L30): involved in, IDA PMID:3297162
- srmB (ATP-dependent RNA helicase SrmB): acts upstream of or within, IMP PMID:12787353; IDA PMID:30219894 | involved in, IEA
- bipA (50S ribosomal subunit assembly factor BipA): acts upstream of or within, IMP PMID:25777676 | involved in, IEA
- rplB (50S ribosomal subunit protein L2): involved in, IDA PMID:3297162
- rlmE (23S rRNA 2'-O-ribose U2552 methyltransferase): acts upstream of or within, IDA PMID:26261349 | involved in, IBA
- rpmF (50S ribosomal subunit protein L32): involved in, IDA PMID:3297162
- rplK (50S ribosomal subunit protein L11): involved in, IDA PMID:3297162
- der (50S ribosomal subunit stability factor): acts upstream of or within, IMP PMID:16930151; IMP PMID:16963571
- rplF (50S ribosomal subunit protein L6): acts upstream of or within, IMP PMID:27003253 | involved in, IDA PMID:3297162
- rplW (50S ribosomal subunit protein L23): involved in, IDA PMID:3297162
- rplC (50S ribosomal subunit protein L3): involved in, IDA PMID:3297162
- rpmC (50S ribosomal subunit protein L29): involved in, IDA PMID:3297162
- rplA (50S ribosomal subunit protein L1): involved in, IDA PMID:3297162

Further genes annotated to more specific terms (2):
rplV, yjgA

Identifier: GO:0000027
Parent terms: is a protein-RNA complex assembly; part of ribosome assembly; part of ribosomal large subunit biogenesis
Child terms with annotated genes: assembly of large subunit precursor of preribosome (3)
